microRNA set: FGD6
Species: Homo sapiens
Database: miEAA, NPInter mature

microRNAs (24):
hsa-miR-101-3p, hsa-miR-128-3p, hsa-miR-205-3p, hsa-miR-216a-3p, hsa-miR-27a-3p, hsa-miR-27b-3p, hsa-miR-30a-3p, hsa-miR-30d-3p, hsa-miR-30e-3p, hsa-miR-335-3p, hsa-miR-3681-3p, hsa-miR-374a-3p, hsa-miR-374b-3p, hsa-miR-4291, hsa-miR-4328, hsa-miR-4458, hsa-miR-4500, hsa-miR-513a-3p, hsa-miR-548u, hsa-miR-577, hsa-miR-586, hsa-miR-641, hsa-miR-935, hsa-miR-98-5p
